Organism: Homo sapiens
Source: ChEA3 tissue library, osteoblast
Content: genes co-expressed with the factor in samples of this tissue

Co-expressed genes (299):
LL22NC03-80A10.6 ZNF454 MICAL3 AMMECR1L UBP1 PAWR SGPL1 SLC7A6 HERC2P10 ZNF662 SLTM PCSK7 RP11-521C10.1 SEC24D ADAMTS2 RGPD3 MOB1B SUPT20H ZNF146 H1-9P DSP SS18L1 MICAL2 TASOR2 PLK2
USP46 FOXJ2 SLAIN2 CDC37L1 RABGGTB PFN1P4 NHSL2 ACTR2 ZNF778 ZNF189 ZFP69B CAPRIN2 SYNJ2 GGNBP2 SCYL2 WAC AOC1 WDFY1 DCAF13 PFN1P6 ANKH R3HDM1 GRSF1 NUDT19 ZNF45
NEMF ACER3 SYNC SYT2 BACE1 SOCS7 MPHOSPH10 PRPS1P2 ADAM12 ZNF827 BDP1 SPOCD1 CEP104 FKBP14 CCAR1 CRK ALDH1B1 NCBP2 PDLIM5 ZNF439 CLCF1 IWS1 MTMR9 NFYA AC011290.5
PTGFRN NKAPL RP11-48B14.1 RYR3 BX842568.2 PPP1R12A WAPL PROSER1 MAP4K5 ZNF569 DLD TSLIG3A CDK8 CHORDC1 RP11-426L16.10 C11orf24 DPYSL3 UBA5 ROR1 ZNF542P DOP1B AADAT TRAF5 TMEM181 TMEM117
CTC-459F4.6 SLC37A3 GLYAT PAK2 TYW3 CALD1 IREB2 NRDC RNF6 SEC24B C5orf24 KMT5B PLAC8L1 PRPF38B RC3H2 AMMECR1 RIMKLB ZNF532 CMPK1 CILK1 FHIP2A XXYLT1 UPF2 RP11-587D21.1 PRRC2C
ANKRD52 LEO1 ACTA2 MARK3 CSRNP2 ZNF202 NARS1 P2RY8 ELAC1 RBM25 ARMCX4 AHRR GHRL KIAA1755 FBXO11 ZNF761 THEM4 NUS1 PLS3 NBPF10 SPEN MAGEE1 ZHX1 ZFP3 FAM120A
PALS1 PLEKHG2 MFN1 SACS PON2 KIF5B NAP1L3 ENTPD4 GON4L PHLDB2 RP11-540B6.3 CCNJ STK38 MORC2 ZNF419 OGA IGLV5-52 KLHL20 RP3-468K18.6 OTUD4 PBDC1 ENAH SMURF2 WWP1 TRGV9
PPIP5K2 EIF3J DNAJC2 RIT1 POSTN LPCAT4 PLEKHA8 GLIPR1 NAA25 TPM4 CDK15 NDST1 DNM1L NDEL1 NHS KIF21A SP140L ZNF583 FHAD1 DECR1 CCDC6 NPTN ZNHIT6 CEP83 TMEM167B
MYO1H SBDS LGR4 IRAK4 ZNF558 RIOX2 DDX42 SMIM15 CBLL1 ATL1 OXSR1 ZNF789 DPY19L2P5 PRDM15 DSTNP1 RAI14 LL0XNC01-116E7.1 ZNF616 STIM2 TIGD7 CFAP73 KCNK6 CR2 PTP4A1 CD2AP
SSR1 PRDM2 RWDD4 NOMO1 ZNF671 RP11-219A15.1 ENTPD5 SETD2 MBNL1 EDIL3 AC009963.3 ZNF154 GPAT4 TAF13 ARPC5 TIMM17A ZFHX2 DIPK1A ZNF594 ADCY10P1 UBE2K ADAT2 SMC5 LPP RRBP1
ATP2A2 RBAK LATS1 PGM3 TAGLN PDZD8 BAMBI SLC7A5 GLT8D1 DACT1 KIF1B ANKRD17 RAB7B LSM14A PCDHGB5 IBTK KATNBL1 LUC7L2 EIF3A TMEM131 E2F3 AP003419.11 VCL ZBTB21 RP3-403A15.5
RP11-585F1.6 ZNF28 MTMR2 AC108463.2 DYNC2I1 ENC1 HIVEP1 C1orf141 GRIK2 PITX2 WWTR1 PPP2CB DAGLA MRPL19 RGPD6 NUDT11 HMGB3P20 NAV1 QSER1 EIF2S2 ZNF275 PIK3CB AKAP12 IRAG2

Transcription factor: ZNF343 (zinc finger protein 343)
